Ablepharon macrostomia syndrome
Homo sapiens, Enrichr library Rare Diseases AutoRIF ARCHS4 Predictions

Set type: genes associated with a disease
Resource: https://amp.pharm.mssm.edu/geneshot/

Genes (200):
ABL1, ACKR4, ADAM33, ADAMTS1, ADAMTS19, ADAMTS2, ADAMTS7, ADGRA2, ADGRL2, ADM, ALPK2, AMOTL1, ANGPTL2, ANTXR1, C1R, CACHD1, CALD1, CALU, CCBE1, CCDC80, CD248, CD276, CDC42BPB, CDH11, CECR2,
CEMIP, CKAP4, CLDN6, CLIC4, CLMP, CNOT12, COL12A1, COL16A1, COL1A1, COL1A2, COL3A1, COL4A5, COL5A1, COL5A2, COL6A1, COL6A2, COL6A3, COLEC12, COPZ2, CPZ, CREB3L1, CTSK, DBN1, DCN, DDR2,
DOCK1, EFEMP2, EHD2, EMILIN1, EVC, EXT1, FBLN1, FBLN2, FBLN5, FBN1, FBN2, FBN3, FERMT2, FGF2, FGFR1, FKBP10, FKBP9, FN1, FRMD6, FSTL1, FZD2, FZD7, GAS1, GAS6, GPC4,
GPR176, GPX8, GREM1, HDLBP, HEG1, HMGA2, IGF2BP1, IGF2BP3, IGFBP4, IGFBP6, IRS1, ISLR, ITGBL1, KANK2, KCNK2, KIF26A, KIRREL1, LAMA4, LAMB1, LAMB2, LAMC1, LAYN, LGR4, LIN28A, LOX,
LOXL1, LRP1, LRP6, LRRN1, MFGE8, MKX, MMP2, MRC2, MRGPRF, MXRA5, MXRA8, MYH10, MYL9, MYO1B, NAV2, NDST1, NECTIN3, NFATC4, NID1, NID2, NT5DC2, NXN, NYNRIN, OBSL1, OSR2,
P3H3, PAMR1, PARVA, PCDH18, PCOLCE, PDGFRA, PDGFRB, PODN, PODXL, PRRX1, PRRX2, PRSS12, PSG5, PTGIS, PTK7, PTPN13, PTPN14, PTPRG, PTPRK, PTPRS, PXDN, RAI14, RARG, RBPMS, RCN3,
RCOR2, RECK, ROBO1, RRAS2, RYK, SCARF2, SEPTIN10, SEPTIN11, SERPINE2, SERPINH1, SFRP1, SH3BP4, SH3PXD2A, SH3PXD2B, SLC12A4, SLC16A1, SLIT3, SNX33, SSC5D, STC2, SVEP1, SYDE1, TBX2, TBX3, TBX5,
TEAD1, TEAD2, TEAD3, TENM3, THBS2, THY1, TIMP2, TJP1, TMEM119, TMEM47, TNC, TNFRSF11B, TRAM2, TRIM71, TRNP1, UBFD1, VASN, VCL, VEGFC, VGLL3, WNT2, WNT5A, WNT5B, WWC2, YAP1
